Organism: Homo sapiens
Source: ChEA3 tissue library, other lower GI
Content: genes co-expressed with the factor in samples of this tissue

Co-expressed genes (300):
AC090958.1, NPM1P21, PDZD4, KCNV2, SYT3, CTC-232H10.1, PNMA8B, EFCC1, AC004076.9, KLF2P1, ESPNL, RP11-488L18.3, ENOX1, EFCAB8, RP11-347C12.12, TSKS, CNN2P8, ROBO3, LRRC4B, CLUHP6, OR7E41P, PABPC1P9, CKS1BP6, RP11-598O8.1, RP11-334A14.2,
MRGPRE, HNRNPA3P1, RP11-274B21.4, COX6B1P4, RP11-33A14.3, RP4-781L3.1, RAB42P1, MPP2, MS4A1, TMEM121, RPL21P103, NDUFB4P8, THAP5P1, POM121L10P, CDH4, CD19, AL590762.11, CHST8, B4GALNT4, RP11-384B12.3, NXPH3, MPZ, ALG1L7P, RP13-228J13.6, AC003002.4,
LRFN1, PCDH8, RPL7P56, BP-2171C21.4, AC021016.7, GLI1, DRGX, HMGB1P27, ADAMTS7, CD22, TNFRSF4, RP11-402G3.4, SLC25A14P1, AC068522.4, WNT6, RP11-173A6.2, SHC2, IGHD, KRT37, NT5M, RXRB, PVALB, DIO3, FCER2, CR2,
MYLK2, RAC1P5, SRD5A1P1, SLC9A5, P2RX5, TTC24, EEF1A1P31, HIC1, LTB, RUSC2, RP11-405A12.1, GFRA2, CCL21, RP11-449H3.1, LTA, SLC26A10P, HNRNPA1P22, CYGB, RP11-777J24.1, BMP7, KCNC1, RP11-302B13.1, CNIH2, RPL35P8, C2CD4C,
ADCY5, KCNG2, RPL21P119, TEX22, ZNF362, CD79A, PCDHA13, DLL3, RPS18P13, SYNDIG1, SNAI1, ZDHHC19, FCRLB, OLFM1, SOCS1, EIF4BP6, VANGL2, IQSEC1, FEM1AP2, TMPRSS11GP, KIF26A, CCL19, ORMDL3, LIMD2, COL27A1,
ATXN7L2, GS1-309P15.4, TAOK2, FAUP1, AB019441.29, MDGA1, CILP2, RPSAP54, RPL15P20, NOP56P3, GS1-124K5.10, DENND2A, ZNF580, CACNA1B, GAPDHP63, MXRA5Y, FSCN1, PCDHGC3, ZKSCAN4, SMO, NPAS1, PIN4P1, RTN4R, ADAMTS10, ASIC1,
C17orf107, RP11-497H16.8, BMPR1AP2, CH25H, CXCR5, SUGCT, KCTD15, TCL1A, MTCL3, GAPDHP71, C12orf42, CRABP1, ACAP3, RP11-382N13.1, DLL1, RPS26P11, NES, ACOT7, KLK1, ABHD17A, DEFA1B, CUL7, SPSB4, ASB1, RP11-57C19.2,
KDM6B, FNDC5, DNM1, RPL23AP49, SMPD4, GRIN2D, RPS3P6, TSPOAP1, FCRLA, COL6A2, SCARF2, CTDSP1, FCGRT, CH507-42P11.8, ITPKB, ARHGEF40, XXYLT1, GPR31, FOXD2, AMIGO3, FMNL3, ATP1A2, CNN2P2, MATN2, DAGLA,
CIZ1, TMEM121B, HSP90AA6P, DCHS1, CPSF7, PMEPA1, PKD1P1, ADAM11, DDX11L9, AC073410.1, RP11-958N24.2, IL17REL, CD300C, LENG8, AC007790.4, LRFN2, BAP1, ACP5, ACHE, RP11-295K3.1, LTBP4, TRIM62, FAM53B, RP3-514P16.1, C11orf96,
TNK2, NLGN3, DAAM2, CAND2, F7, RP11-10D7.5, TSPAN11, UBE2SP1, HES4, HMGB1P1, RUSF1, ATXN2L, PNMA6A, JUND, LAMB2, COL1A1, COL16A1, ARHGAP33, CCAR2, ARHGAP4, CPZ, CAMKK2, AC255361.1, RP11-52B19.1, IGFBP5,
CLEC4C, MIB2, PNCK, ABCA2, KRT77, KLF2, GRIK3, ARHGEF18, PKD1, SHBG, MAU2, FAM168B, DTX3, ST8SIA2, DPYSL4, NEFM, PPIAP6, PTDSS1, COL5A3, BIN1, ARAP1, TRBV21-1, RBP7, S100Z, RPL23AP83,
IL34, TCF3, DUSP8, IRF8, ARHGEF1, KCNA5, VPS39, CRMP1, PRRC2A, FCMR, PIP4K2B, CTD-2061E19.1, SKI, RARA, COL6A1, TSPAN32, RP11-20O24.1, LFNG, LRRC14, RCOR2, TEF, BOK, RHBDF1, LAMP5, LRP3

Transcription factor: SOX8 (SRY-box transcription factor 8)
